Organism: Mus musculus
Source: Mouse Genome Informatics, Mammalian Phenotype annotations of single-gene genotypes

Genes whose perturbation gives this phenotype (9):
- Helt (helt bHLH transcription factor): Helt<tm1Wrst>/Helt<tm1Wrst> PMID:16968817; Helt<tm1Yono>/Helt<tm1Yono> PMID:17611227
- Drd1 (dopamine receptor D1): Drd1<tm1Jcd>/Drd1<tm1Jcd> PMID:17409246
- Ptf1a (pancreas specific transcription factor, 1a): Ptf1a<tm2Macd>/Ptf1a<tm2Macd> PMID:18198335
- Ppt1 (palmitoyl-protein thioesterase 1): Ppt1<tm1Aj>/Ppt1<tm1Aj> PMID:15649713
- Plaur (plasminogen activator, urokinase receptor): Plaur<tm1Mlg>/Plaur<tm1Mlg> PMID:12533622
- Clcn3 (chloride channel, voltage-sensitive 3): Clcn3<tm1Lamb>/Clcn3<tm1Lamb> PMID:12470859
- Dlx6os1 (distal-less homeobox 6, opposite strand 1): Dlx6os1<tm1.1Jhdk>/Dlx6os1<tm1.1Jhdk> PMID:19620975
- Arx (aristaless related homeobox): Arx<tm3Kki>/Y PMID:19605412; Arx<tm4Kki>/Y PMID:19605412
- Cln5 (ceroid-lipofuscinosis, neuronal 5): Cln5<tm1Pltn>/Cln5<tm1Pltn> PMID:15459177

Phenotype: loss of GABAergic neurons
loss of the neurons that utilize gamma-aminobutyric acid as a neurotransmitter, commonly due to an apoptotic event
Identifier: MP:0003246
Synonyms: loss of GABA neurons
Parent terms: is a abnormal GABAergic neuron morphology
